Organism: Drosophila melanogaster
Source: FlyEnrichr library GO Biological Process GeneRIF Predicted zscore
Set type: genes predicted for the term from their co-expression with genes already linked to it

Genes (44):
E(bx), CtBP, Cap-D2, shg, enok, egg, Cep135, Gug, CoRest, Mgtor, drosha, Cbp80, zld, polybromo, hang, mbt, Ino80, ADD1, lola, Wnt5, fs(1)h, XNP, rump, CycE, Polr2A,
dlp, pon, Acn, chif, Mi-2, Utx, Nup358, Top2, Sfmbt, Spt6, Prp40, stwl, Chro, Set8, pnut, jing, Nup153, pzg, nito

Gene list: neuroblast division (GO:0055057)
